acetylgalactosaminyl-O-glycosyl-glycoprotein beta-1,3-N-acetylglucosaminyltransferase activity
Homo sapiens, Gene Ontology annotations

Catalysis of the reaction: 3-O-N-acetyl-D-galactosalaminyl-[protein] + UDP-N-acetyl-D-glucosamine = 3-O-N-acetyl-beta-D-glucosaminyl-1,3-N-acetyl-D-galactosaminyl-[protein] + UDP. Linkage of the glycan to the protein occurs via the oxygen atom in the side chain of an L-serine or L-threonine residue.

Identifier: GO:0047224
Parent terms: is a acetylglucosaminyltransferase activity; is a catalytic activity, acting on a glycoprotein
Aspect: molecular function
Evidence codes: IEA electronic annotation; TAS traceable author statement

Genes annotated directly (1):
- B3GNT6 (UDP-GlcNAc:betaGal beta-1,3-N-acetylglucosaminyltransferase 6): enables, TAS; IEA
